rbbp9
Homo sapiens, Harmonizome dataset GeneRIF Biological Term Annotations

retinoblastoma binding protein 9. The protein encoded by this gene is a retinoblastoma binding protein that may play a role in the regulation of cell proliferation and differentiation. Two alternatively spliced transcript variants of this gene with identical predicted protein products have been reported, one of which is a nonsense-mediated decay candidate. [provided by RefSeq, Jul 2008] (NCBI Entrez Gene Database, 10741)

Set type: biological term
Association: gene-biological term associations from literature-supported statements describing functions of genes
Measurement: association by literature curation

Genes (3):
- CYFIP2 (cytoplasmic FMR1 interacting protein 2)
- RBBP4 (RB binding protein 4, chromatin remodeling factor)
- RBBP9 (RB binding protein 9, serine hydrolase)
